Rabies virus strain Pasteur vaccin: curated Gene Ontology annotations
Source: UniProt-GOA
Evidence codes: IDA direct assay; ISS sequence or structural similarity

entry receptor-mediated virion attachment to host cell (biological process, GO:0098670)
- G (Glycoprotein): involved in, IDA PMID:30028877

fusion of virus membrane with host endosome membrane (biological process, GO:0039654)
- G: involved in, IDA PMID:1660200

negative stranded viral RNA replication (biological process, GO:0039689)
- L (Large structural protein): involved in, IDA PMID:8553554

host cell cytoplasm (cellular component, GO:0030430)
- M (Matrix protein): located in, ISS
- L: located in, ISS

host cell endomembrane system (cellular component, GO:0033645)
- M: located in, ISS

viral membrane (cellular component, GO:0036338)
- G: located in, IDA PMID:39339924

virion membrane (cellular component, GO:0055036)
- M: located in, ISS

GTPase activity (molecular function, GO:0003924)
- L: enables, ISS
